# negative regulation of hippocampal neuron apoptotic process (GO:0110091)

Organism: Homo sapiens
Source: miEAA, GO Annotations indirect mature

microRNAs (11):
- hsa-miR-2681-3p
- hsa-miR-27b-3p
- hsa-miR-296-3p
- hsa-miR-3688-3p
- hsa-miR-4292
- hsa-miR-4308
- hsa-miR-490-5p
- hsa-miR-5093
- hsa-miR-605-5p
- hsa-miR-6791-5p
- hsa-miR-7152-3p
